alpha-(1->3)-fucosyltransferase activity
Homo sapiens, Harmonizome dataset GO Molecular Function Annotations 2015

Catalysis of the transfer of an L-fucosyl group from GDP-beta-L-fucose to an acceptor molecule to form an alpha-(1->6) linkage. (Gene Ontology, GO_0046920)

Link: http://amigo.geneontology.org/amigo/term/GO:0046920
Set type: molecular function

Genes (8):
- FUT3 (fucosyltransferase 3 (Lewis blood group))
- FUT4 (fucosyltransferase 4)
- FUT5 (fucosyltransferase 5)
- FUT6 (fucosyltransferase 6)
- FUT7 (fucosyltransferase 7)
- FUT9 (fucosyltransferase 9)
- POFUT3 (protein O-fucosyltransferase 3)
- POFUT4 (protein O-fucosyltransferase 4)
